Organism: Bos taurus
Source: Gene Ontology annotations
Aspect: molecular function
Evidence codes: IEA electronic annotation

Genes annotated directly (2):
- APLP1 (amyloid beta precursor like protein 1): enables, IEA
- ADRA2A (adrenoceptor alpha 2A): enables, IEA

GO term: alpha-2C adrenergic receptor binding
Binding to an alpha-2C adrenergic receptor.
Identifier: GO:0031696
Parent terms: is a adrenergic receptor binding
